EGR2 (early growth response 2)
Homo sapiens, TFLink, small-scale evidence

Targets (18):
- ABCB1 (ATP binding cassette subfamily B member 1): chromatin immunoprecipitation assay, inferred by curator [GTRD, TRED]; PMID 27924024, 17202159
- BSG (basigin (Ok blood group)): chromatin immunoprecipitation assay, inferred by curator [GTRD, TRED]; PMID 27924024, 17202159
- DDX20 (DEAD-box helicase 20): chromatin immunoprecipitation assay, inferred by curator [GTRD, TRED]; PMID 27924024, 17202159
- FAS (Fas cell surface death receptor): chromatin immunoprecipitation assay, inferred by curator [GTRD, TRED]; PMID 27924024, 17202159
- FASLG (Fas ligand): chromatin immunoprecipitation assay, inferred by curator [GTRD, KEGG_via_DoRothEA, TRRUST]; PMID 19651900, 29087512, 27924024, 27899662
- FASN (fatty acid synthase): chromatin immunoprecipitation assay, inferred by curator [GTRD, TRED]; PMID 27924024, 17202159
- GJB1 (gap junction protein beta 1): inferred by curator [TRRUST]; PMID 29087512, 11493034
- HOXA2 (homeobox A2): chromatin immunoprecipitation assay, inferred by curator [GTRD, TRED]; PMID 27924024, 17202159
- HOXB2 (homeobox B2): chromatin immunoprecipitation assay, inferred by curator [GTRD, TRED]; PMID 27924024, 17202159
- IDO1 (indoleamine 2,3-dioxygenase 1): inferred by curator [TRRUST]; PMID 29087512, 24007274
- IGF2 (insulin like growth factor 2): DNase I footprinting, chromatin immunoprecipitation assay, inferred by curator [GTRD, HTRI, TRRUST]; PMID 22900683, 29087512, 27924024, 9610618
- IL6 (interleukin 6): inferred by curator [TRRUST]; PMID 29087512, 24007274
- LIF (LIF interleukin 6 family cytokine): inferred by curator [TRRUST]; PMID 29087512, 24007274
- MPZ (myelin protein zero): chromatin immunoprecipitation assay, inferred by curator [GTRD, TRRUST]; PMID 21179557, 29087512, 27924024
- PTGS2 (prostaglandin-endoperoxide synthase 2): chromatin immunoprecipitation assay, inferred by curator [GTRD, TRRUST]; PMID 29087512, 27924024, 24007274
- SCD5 (stearoyl-CoA desaturase 5): chromatin immunoprecipitation assay, inferred by curator [GTRD, TRRUST]; PMID 29087512, 27924024, 22510410
- SPINT1 (serine peptidase inhibitor, Kunitz type 1): chromatin immunoprecipitation assay, inferred by curator [GTRD, TRED]; PMID 27924024, 17202159
- TP73 (tumor protein p73): chromatin immunoprecipitation assay, inferred by curator [GTRD, TRED]; PMID 27924024, 17202159
